Organism: Mus musculus (genes given as human orthologs)
Source: Harmonizome dataset WikiPathways Pathways 2014
Set type: pathway

Genes (44):
- BHLHE40 (basic helix-loop-helix family member e40)
- BMP10 (bone morphogenetic protein 10)
- BMP2 (bone morphogenetic protein 2)
- BMP4 (bone morphogenetic protein 4)
- BMPR1A (bone morphogenetic protein receptor type 1A)
- BMPR2 (bone morphogenetic protein receptor type 2)
- CTNNB1 (catenin beta 1)
- ERBB3 (erb-b2 receptor tyrosine kinase 3)
- FGF10 (fibroblast growth factor 10)
- FGF8 (fibroblast growth factor 8)
- FOXA2 (forkhead box A2)
- FOXC1 (forkhead box C1)
- FOXC2 (forkhead box C2)
- FOXH1 (forkhead box H1)
- GATA4 (GATA binding protein 4)
- GATA6 (GATA binding protein 6)
- HAND1 (heart and neural crest derivatives expressed 1)
- HAND2 (heart and neural crest derivatives expressed 2)
- HEY1 (hes related family bHLH transcription factor with YRPW motif 1)
- HEY2 (hes related family bHLH transcription factor with YRPW motif 2)
- IRX4 (iroquois homeobox 4)
- ISL1 (ISL LIM homeobox 1)
- MAPK1 (mitogen-activated protein kinase 1)
- MEF2C (myocyte enhancer factor 2C)
- NFATC1 (nuclear factor of activated T cells 1)
- NFATC2 (nuclear factor of activated T cells 2)
- NFATC3 (nuclear factor of activated T cells 3)
- NFATC4 (nuclear factor of activated T cells 4)
- NKX2-5 (NK2 homeobox 5)
- NOTCH1 (notch receptor 1)
- PITX2 (paired like homeodomain 2)
- PTPN11 (protein tyrosine phosphatase non-receptor type 11)
- SHH (sonic hedgehog signaling molecule)
- SMAD1 (SMAD family member 1)
- SMAD4 (SMAD family member 4)
- SMYD1 (SET and MYND domain containing 1)
- SRF (serum response factor)
- TBX10 (T-box transcription factor 10)
- TBX2 (T-box transcription factor 2)
- TBX20 (T-box transcription factor 20)
- TBX5 (T-box transcription factor 5)
- VEGFA (vascular endothelial growth factor A)
- VEGFB (vascular endothelial growth factor B)
- VEGFC (vascular endothelial growth factor C)

Set: Heart Development(Mus musculus)
Link: http://www.wikipathways.org/instance/WP2067_r84685
